increased bile salt level
Rattus norvegicus, Rat Genome Database, Mammalian Phenotype annotations

increased concentration of the steroid salts derived from cholesterol in the liver, produced as bile acids and secreted in the biliary system as bile salts; these play an important role in the digestion and absorption of fats

Identifier: MP:0004789
Synonyms: increased bile acid level
Parent terms: is a abnormal bile salt level; is a increased lipid level

Genes whose perturbation gives this phenotype (1):
- Ahr (aryl hydrocarbon receptor): PMID:23859880
